# basibranchial

Organism: Danio rerio
Source: Alliance of Genome Resources curated wild-type expression
Aspect: zebrafish anatomy

Median elements that are ossified within copulae and are not assigned to a specific branchial arch number. They articulate posterolaterally with the hypobranchials.

Genes expressed here (8):
- sgms2b (sphingomyelin synthase 2b): (Larval:Day 6, RNA in situ) PMID:41143154; (Larval:Protruding-mouth, RNA in situ) PMID:41143154
- ihha (Indian hedgehog signaling molecule a): (Larval:Day 6, RNA in situ) PMID:16292774
- sost (sclerostin): (Larval:Day 5, immunohistochemistry) PMID:22575304
- ptch1 (patched 1): (Larval:Day 6, RNA in situ) PMID:16292774
- ptch2 (patched 2): (Larval:Day 6, RNA in situ) PMID:16292774
- mgp (matrix Gla protein): (Larval:Days 7-13, RNA in situ) PMID:16458082
- sgms2a (sphingomyelin synthase 2a): (Larval:Protruding-mouth, RNA in situ) PMID:41143154
- acana (aggrecan a): (Larval:Day 5, RNA in situ) PMID:15003632

Identifier: ZFA:0000170
Synonyms: basibranchials
Parent terms: is a endochondral bone; part of pharyngeal arch 3-7 skeleton
